toxic substance binding
Gallus gallus, Gene Ontology annotations

Binding to a toxic substance, a poisonous substance that causes damage to biological systems.

Identifier: GO:0015643
Parent terms: is a binding
Aspect: molecular function
Evidence codes: IEA electronic annotation; ISS sequence or structural similarity

Genes annotated directly (4):
- ALB (albumin): enables, IEA; ISS
- CHRNA7 (cholinergic receptor nicotinic alpha 7 subunit): enables, ISS PMID:8145738
- EPHX2 (epoxide hydrolase 2): enables, IEA
- TMEM181 (transmembrane protein 181): enables, IEA
